# sensory perception of bitter taste

Organism: Homo sapiens
Source: Gene Ontology annotations
Aspect: biological process
Evidence codes: IEA electronic annotation; ISS sequence or structural similarity; NAS non-traceable author statement

The series of events required to receive a bitter taste stimulus, convert it to a molecular signal, and recognize and characterize the signal. This is a neurological process.

Genes annotated directly (3):
- CALHM1 (calcium homeostasis modulator 1): involved in, ISS; IEA
- TAS2R60 (taste 2 receptor member 60): involved in, NAS PMID:12584440
- RGS21 (regulator of G protein signaling 21): involved in, IEA

Further genes annotated to more specific terms (39):
- TAS2R5 (taste 2 receptor member 5)
- TAS2R9 (taste 2 receptor member 9)
- TAS2R30 (taste 2 receptor member 30)
- CA6 (carbonic anhydrase 6)
- AZGP1 (alpha-2-glycoprotein 1, zinc-binding)
- TAS2R13 (taste 2 receptor member 13)
- TAS2R16 (taste 2 receptor member 16)
- RTP2 (receptor transporter protein 2)
- PLCB2 (phospholipase C beta 2)
- RTP4 (receptor transporter protein 4)
- CST1 (cystatin SN)
- CST4 (cystatin S)
- TAS2R4 (taste 2 receptor member 4)
- TAS2R7 (taste 2 receptor member 7)
- TAS2R8 (taste 2 receptor member 8)
- TAS2R14 (taste 2 receptor member 14)
- RTP3 (receptor transporter protein 3)
- TAS2R1 (taste 2 receptor member 1)
- TAS2R43 (taste 2 receptor member 43)
- TAS2R40 (taste 2 receptor member 40)
- CST2 (cystatin SA)
- TAS2R10 (taste 2 receptor member 10)
- TAS2R46 (taste 2 receptor member 46)
- TAS2R50 (taste 2 receptor member 50)
- GNAT2 (G protein subunit alpha transducin 2)
- PIP (prolactin induced protein)
- TAS2R38 (taste 2 receptor member 38)
- GNAT1 (G protein subunit alpha transducin 1)
- PIGR (polymeric immunoglobulin receptor)
- RTP1 (receptor transporter protein 1)
- RTP5 (receptor transporter protein 5 (putative))
- TAS2R31 (taste 2 receptor member 31)
- TAS2R2 (taste 2 receptor member 2 (gene/pseudogene))
- TAS2R36 (taste 2 receptor member 36)
- TAS2R39 (taste 2 receptor member 39)
- LPO (lactoperoxidase)
- TAS2R3 (taste 2 receptor member 3)
- TAS2R33 (taste 2 receptor member 33)
- TAS2R20 (taste 2 receptor member 20)

Identifier: GO:0050913
Synonyms: bitter taste perception
Parent terms: is a sensory perception of taste
Child terms with annotated genes: detection of chemical stimulus involved in sensory perception of bitter taste (39)
